cellular response to interleukin-15
Homo sapiens, Harmonizome dataset GO Biological Process Annotations 2025

Link: http://amigo.geneontology.org/amigo/term/GO:0071350
Set type: biological process
Association: gene-biological process associations from curated gene annotations
Measurement: association by literature curation

Genes (10):
- CD4 (CD4 molecule)
- STAT5A (signal transducer and activator of transcription 5A)
- JAK1 (Janus kinase 1)
- IL15 (interleukin 15)
- STAT3 (signal transducer and activator of transcription 3)
- JAK3 (Janus kinase 3)
- IL2RB (interleukin 2 receptor subunit beta)
- IL15RA (interleukin 15 receptor subunit alpha)
- IL2RG (interleukin 2 receptor subunit gamma)
- PLCB1 (phospholipase C beta 1)
